AT5G47390 binding targets
Arabidopsis thaliana, Plant Cistrome DAP-seq (O'Malley et al. 2016)

Family: MYBrelated
Product: myb-like transcription factor family protein
GEO sample: GSM1925518
Assay: DAP-seq on PCR-amplified, unmethylated leaf genomic DNA
Peaks: 884
Target rule: peak summit from 1,000 bp upstream to 200 bp downstream of the gene start

Genes with a peak near their start (355):
AT1G34200, AT2G24550, AT3G59660, AT3G59940, CYP71B12, GRIK1, BCB, AT5G46040, PDF1.4, AT4G17250, AT3G42380, AT4G33110, ACX5, AT1G14210, AT2G24830, AT5G52780, AT3G12040, AT2G35220, AT4G14990, NAC046, WRKY75, AT1G23660, AT3G59480, AT1G72640, PSRP2,
AT5G20225, AT1G17147, AT4G14272, AT4G37432, AT5G09445, AT4G00238, AT1G07700, HXK1, SYP21, AT3G19360, AT3G22421, SCPL13, AT2G08986, ABCG42, AT2G35170, AT2G24834, AT1G78880, RBL, AT5G51030, AT1G47730, AT3G23080, AT1G66000, UPB1, AT2G11778, AT1G50410,
AT2G42900, AT4G14530, AT4G35750, AT5G27770, M10, bZIP1, RAB8, AT2G37370, AT1G72645, AT5G67170, BRX-LIKE3, AT5G49448, SNC4, EMB3111, SDC, RMA3, AT5G63260, AT5G14510, AT2G05645, AT1G62210, NAC088, AT1G51400, BGLU36, AT4G03038, LCR73,
AT3G51325, HVA22G, AT1G50050, AT5G63480, AT3G09020, AT5G50310, CAT1, AT1G74490, CLE2, CID3, HAI2, ATB' ALPHA, TGA9, AT5G27850, BT5, STP2, AT2G25780, AT1G60130, APG10, Fes1C, EPS1, AT1G07985, NF-YC4, AT1G20967, AT3G62540,
BGAL7, AT5G11020, PSAL, AT1G47740, GLL22, AT5G63200, AT3G59670, SDHAF2, CIPK17, AT3G30390, DIS2, AT5G26130, CCL, CLPP3, AT3G26720, GHS1, AT5G02160, AT5G17500, TLP1, CYP79A2, EDS1, AT1G53163, LQY1, AT3G25790, AT1G60913,
AT1G23390, AT3G62550, AT2G05320, AT5G61590, ACAT2, AT5G35930, AT2G29310, AT4G16840, TBL12, AT2G32500, AT4G17940, AT5G43830, AT3G43750, ECIP1, AT1G69485, AT4G14270, AT5G22990, PAT2, EXO70D2, SKIP1, AT5G39080, J11, AT5G63520, AT5G38940, AT2G41250,
AT3G04560, ROD1, AT3G59620, AT4G36390, ACHT5, ckl4, AT4G21920, AT5G06380, AT2G18840, IGPD, AT5G64250, HVA22E, AT5G42470, AT4G27450, AT5G58784, CSY1, PnsL1, AT3G17570, AT1G73480, AT1G15045, AT3G55430, AT5G41750, GPAT6, AT3G28450, AT1G10000,
AT2G22821, AT5G10350, CRY1, MED19A, AT4G19095, NF-YB3, AT1G03320, bHLH38, AT1G47830, AT5G56865, REN1, AT1G63105, TOP1ALPHA, INT4, TPS10, SCPL27, AT5G42200, AT1G10740, SUS1, ERF73, AT5G42530, AT3G55485, AHL19, AT2G28680, AT1G02380,
AT5G64400, AT3G53550, AT5G56100, ACS4, AT5G58787, AT1G13609, CRLK1, AT4G26540, AT1G68140, AT2G47120, AT5G49525, AT4G12810, KELP, LRS1, AT5G06560, CYP89A6, AT1G66310, NF-YC10, LON3, AT3G45242, AT5G51105, AT4G08270, TPS8, AT1G29640, GPAT1,
AT1G78890, AT4G08151, AT3G43710, AT3G11385, AT3G45252, AT4G08530, BKI1, AT1G07135, AT4G16630, J8, MPK19, AT1G65990, QSOX1, ACHT4, MAPKKK6, AT2G22482, AT3G51320, AT2G07290, BMY3, PTR5, TES, AT3G04184, cwINV4, AT4G08790, AT1G78830,
AT4G07786, AT5G49600, KT1, AT5G64395, AT1G20970, CYP96A8, AT3G23880, PSBTN, AT5G16650, AT2G09388, CID9, AT5G44080, AT1G21830, AT5G24480, AT5G24490, ERD14, UGT73D1, AT1G63210, AT4G26288, GRF2, ACT9, AT5G16960, AT4G14260, PTR6, AT3G41979,
AT2G09838, PSAD-1, AT3G29240, AT5G02000, AAP8, AT5G35480, AT5G63250, AT3G13433, PUM24, GAT1_2.1, AT5G44260, AT5G64460, AT1G78882, KAPP, AT5G10340, CSLA14, PSD2, AT5G51970, AT3G05100, AT5G21940, AT2G01023, KNAT1, ELP2, AT2G35680, PBP1,
AT5G46010, AT3G14910, AT4G08395, MPK20, AT3G46370, CHX15, AT2G28220, AT4G31355, FRO6, AT1G42960, AT5G24370, AT5G06370, AT2G23093, LHCB5, AT1G77530, AT1G72060, AT2G33160, GATA14, AT1G07750, AFB2, AT5G44830, AT1G32172, AT2G10921, G6PD1, PDK,
MRL7-L, AT3G60647, AT2G16050, MRU1, ACX1, AT1G77525, AT4G00600, AT5G24210, AT1G51480, ATL15, AT5G63195, UMAMIT19, AT1G26815, AT5G42620, AT3G59300, AT3G42780, FBA7, AT4G12090, PAM68, TTG1, ASD1, DML2, PP2-A12, AT3G23650, AT1G76140,
AT3G22210, AT4G38690, AT4G12980, PFA-DSP3, STS
